Kinome_3353
Homo sapiens, DSigDB

Evidence: kinase inhibitor profiling, Roche panel

Targets (1):
- CHEK1 (checkpoint kinase 1): Ki 1.0 nM
